Organism: Homo sapiens
Source: Probes & Drugs

Targets (7):
- ABCC8 (ATP binding cassette subfamily C member 8): biochemical pActivity 6.37
- ABCC9 (ATP binding cassette subfamily C member 9): biochemical pActivity 6.37
- CYP1A2 (cytochrome P450 family 1 subfamily A member 2): biochemical pActivity 4.85
- CYP2D6 (cytochrome P450 family 2 subfamily D member 6 (gene/pseudogene)): biochemical pActivity 6.9
- KCNJ11 (potassium inwardly rectifying channel subfamily J member 11): biochemical pActivity 6.37
- KCNJ8 (potassium inwardly rectifying channel subfamily J member 8): biochemical pActivity 6.37
- LEF: biochemical pActivity 4.5

Compound: CROMAKALIM
